Organism: Mus musculus
Source: Enrichr library MGI Mammalian Phenotype Level 4 2024
Set type: genes associated with a phenotype
Resource: http://www.informatics.jax.org/

Genes (17):
Alx1, Bmp7, Chuk, Ctnnb1, Dlx5, Dlx6, Fgfr2, Foxc1, Gas1, Gsc, Otx2, Pax6, Pax7, Pkdcc, Ror2, Satb2, Tcof1

Gene set: Abnormal Nasal Capsule Morphology MP:0004726
